Organism: Rattus norvegicus
Source: Rat Genome Database disease ontology annotations
Evidence codes: IDA direct assay; IEP expression pattern; IMP mutant phenotype; ISO sequence orthology

Genes annotated directly (16):
- Agt (angiotensinogen): treatment, IEP PMID:22089474
- Agtr1a (angiotensin II receptor, type 1a): treatment, IMP PMID:22089474
- Cfl1 (cofilin 1): IEP PMID:26450610
- Col1a1 (collagen type I alpha 1 chain): IEP PMID:17977875
- Hp (haptoglobin): treatment, IEP PMID:24029866
- Mmp2 (matrix metallopeptidase 2): ameliorates, IMP PMID:37643020
- Mmp2<em2Mcwi>: ameliorates, IMP PMID:37643020
- Nppb (natriuretic peptide B): IMP PMID:26063669
- Nppb<em2Mcwi>: IMP PMID:26063669
- Postn (periostin): disease progression, IEP PMID:22403621
- Ppara (peroxisome proliferator activated receptor alpha): IDA PMID:20671072
- Rag1 (recombination activating 1): IMP PMID:23364523 | ameliorates, IMP PMID:23364523
- Rag1<em1Mcwi>: ameliorates, IMP PMID:23364523
- Shc1 (SHC adaptor protein 1): IEP PMID:27270176; IMP PMID:27270176
- Shc1<em5Mcwi>: IMP PMID:27270176
- Sirt6 (sirtuin 6): ISO PMID:30894089

Further genes annotated to more specific terms (1):
Calca

Disease: Hypertensive Nephropathy
Identifier: DOID:9003234
Synonyms: HNP1
Parent terms: is a renal hypertension; is a nephritis
Child terms with annotated genes: Progressive Renal Failure with Hypertension (1)
